Organism: Rattus norvegicus
Source: Reactome, Enrichment Map gene sets
Note: members projected from human orthologs

Genes (20):
- Asap1 (ArfGAP with SH3 domain, ankyrin repeat and PH domain 1)
- Exoc4 (exocyst complex component 4)
- Rab8a (RAB8A, member RAS oncogene family)
- Exoc1 (exocyst complex component 1)
- Cngb1 (cyclic nucleotide gated channel subunit beta 1)
- Rho (rhodopsin)
- Cnga2 (cyclic nucleotide gated channel subunit alpha 2)
- Exoc3 (exocyst complex component 3)
- Exoc5 (exocyst complex component 5)
- Pkd2 (polycystin 2, transient receptor potential cation channel)
- Exoc6 (exocyst complex component 6)
- Arf4 (ARF GTPase 4)
- Cnga4 (cyclic nucleotide gated channel subunit alpha 4)
- Rab11a (RAB11a, member RAS oncogene family)
- Gbf1 (golgi brefeldin A resistant guanine nucleotide exchange factor 1)
- Exoc8 (exocyst complex component 8)
- Rab3ip (RAB3A interacting protein)
- Exoc2 (exocyst complex component 2)
- Pkd1 (polycystin 1, transient receptor potential channel interacting)
- Exoc7 (exocyst complex component 7)

Pathway: VxPx cargo-targeting to cilium
Identifier: R-RNO-5620916.1
